Gene list: cellular response to monoamine stimulus
Species: Homo sapiens
Database: Harmonizome dataset GO Biological Process Annotations 2015
Description: Any process that results in a change in state or activity of a cell (in terms of movement, secretion, enzyme production, gene expression, etc.) as a result of a monoamine stimulus. A monoamine is any of a group of molecular messengers that contain one amino group that is connected to an aromatic ring by ethylene group (-CH2-CH2-). Monoamines are derived from the aromatic amino acids phenylalanine, tyrosine, histidine and tryptophan. (Gene Ontology, GO_0071868)
Link: http://amigo.geneontology.org/amigo/term/GO:0071868
Set type: biological process

Genes (22):
- ABL1 (ABL proto-oncogene 1, non-receptor tyrosine kinase)
- ADCY6 (adenylate cyclase 6)
- ADIPOQ (adiponectin, C1Q and collagen domain containing)
- APLP1 (amyloid beta precursor like protein 1)
- ATP2B4 (ATPase plasma membrane Ca2+ transporting 4)
- BDNF (brain derived neurotrophic factor)
- DRD1 (dopamine receptor D1)
- DRD5 (dopamine receptor D5)
- GNB1 (G protein subunit beta 1)
- GNG2 (G protein subunit gamma 2)
- IL1RN (interleukin 1 receptor antagonist)
- KCNQ1 (potassium voltage-gated channel subfamily Q member 1)
- LRRK2 (leucine rich repeat kinase 2)
- PDE4B (phosphodiesterase 4B)
- PDE4D (phosphodiesterase 4D)
- PRKACA (protein kinase cAMP-activated catalytic subunit alpha)
- PRKN (parkin RBR E3 ubiquitin protein ligase)
- RYR2 (ryanodine receptor 2)
- SIRT2 (sirtuin 2)
- SLC9A1 (solute carrier family 9 member A1)
- SNCA (synuclein alpha)
- STAR (steroidogenic acute regulatory protein)
